ZNF367 (zinc finger protein 367)
Homo sapiens, ChEA3 tissue library, adipose

Content: genes co-expressed with the factor in samples of this tissue

Co-expressed genes (300):
PLK4, DTL, MCM4, CDK1, KIF11, CENPU, TCF19, MCM2, CEP55, ATAD2, ORC1, KIF15, DEPDC1, E2F1, TTK, KIFC1, RAD51AP1, PBK, MKI67, E2F8, BUB1, FANCA, MELK, PTTG1, HMMR,
CDT1, PRC1, NEIL3, BLM, TROAP, CENPM, CKAP2L, HJURP, NCAPG, ZNF887P, SPAG5, POLE2, ANLN, RAD54L, KIF2C, FBXO5, HASPIN, FANCI, SKA3, CIT, WDHD1, KIF23, LMNB1, CENPF, TYMS,
UBE2C, GTSE1, KIF18A, ZWINT, CCNB2, NCAPD2, KIF14, UBE2T, CDC25A, CCNA2, NUSAP1, CDCA8, MYBL2, CDC6, NUF2, ASF1B, SACK1D, TPX2, ZNF732, FOXM1, AURKA, CIP2A, RIBC2, CENPE, ASPM,
H2AZ1, GINS2, KIF20B, PKMYT1, CENPK, TOP2A, PIMREG, MCM10, NEK2, KIF4A, CENPA, ESPL1, PLK1, TRIP13, KPNA2, RRM2, CCNE2, ERCC6L, TK1, KNL1, CDCA5, RRM1, MCM5, HNRNPF, ZWILCH,
CDC45, POLQ, RAD51, CDCA2, TMPO, RFC5, CDC20, EXO1, CENPO, EME1, CSE1L, CDC25C, DIAPH3, TACC3, PRR11, CDCA4, HELLS, DDIAS, DLGAP5, HNRNPK, SRSF1, SMC4, SHCBP1, YWHAQ, KIF20A,
RMI2, RBL1, MCM6, RACGAP1, RP11-564D11.3, ADORA2B, TUBA1C, TPM3, PCNA, FANCG, BRCA1, RFC2, LIG1, HNRNPAB, ARF6, KIF24, TICRR, GPR19, RP11-381E24.1, ACTB, PRIM1, DEPDC1B, PPP2CA, BUB1B, CKS2,
TUBA1B, ARHGAP11A, POC1A, PARPBP, LMNB2, CDCA7, DBF4, CDC7, GAPDH, ETV5, RUMY3, BRCA2, ECT2, SMC2, MAD2L1, UBE2S, ZNF730, INCENP, NCAPH, STMN1, TIMELESS, TEDC2, BRIP1, RAD54B, CKAP2,
MTFR2, HPRT1, DNMT1, FAM81A, FEN1, DHX15, GPRIN1, UHRF1, HOXD11, POLA2, RBBP8, AC109631.1, NCAPG2, CDK2, RP11-298A10.1, SYNCRIP, CCNB1, GBX2, KIF18B, MCM3, CENPH, DEK, RHBDL3, SLBP, PSRC1,
TEX15, TFDP1, ACTG1, CFL1, PRR7, HOXD10, TUBBP8, ZDHHC13, PPM1J, NCAPD3, RMI1, ADCY8, BORA, USP1, CENPS-CORT, COL13A1, E2F2, RUMY2, GMPS, ABCG4, TEX30, UBE2N, BARD1, RP11-57B24.1, RHEBL1,
ACTR3, FOSL1, TUBB3, CNOT6, C18orf54, TUBB, FAM120A, RFWD3, CTPS1, NDC1, DYNC2I2, HDGF, EIF4G2, KNSTRN, PTGER1, NSD2, KIF22, EXT1, CLSPN, DSN1, WRAP53, MASTL, MEX3C, SRP54, MCM7,
SEC14L1P1, MND1, UBE2D2, CTC-756D1.1, RUMY4, SET, NEMP1, KCTD17, SRSF2, EIF5A, RP11-466G12.2, TUBA1A, DHX9, MSH2, ACOT7, CKAP5, SDC1, EED, TP73, RP11-603B24.2, HMGA1, RFC4, EIF3EP1, GMNN, CALR,
HS3ST3A1, FBXL14, HNRNPR, AGPAT5, GINS1, BTG3, SNRPB, UBE2D3, ABHD17C, HMGB3, AXL, ZNF488, BCL2L1, DIAPH1, SRPK1, CDKN3, ASAH2, EFTUD2, SMS, RAD18, BICD2, C11orf16, TUBBP6, APOBEC3B, CAPSL
